Organism: Mus musculus
Source: Alliance of Genome Resources curated wild-type expression
Aspect: anatomical structure

Genes expressed here (1):
- Baalc (brain and acute leukemia, cytoplasmic): (TS28, immunohistochemistry) PMID:15749074

Structure: blood vessel wall
Identifier: EMAPA:37987
Parent terms: is a blood vessel
